# cilium

Organism: Danio rerio
Source: Gene Ontology annotations
Aspect: cellular component
Evidence codes: IBA biological aspect of ancestor; IDA direct assay; IEA electronic annotation; IMP mutant phenotype; ISS sequence or structural similarity

A specialized eukaryotic organelle that consists of a filiform extrusion of the cell surface and of some cytoplasmic parts. Each cilium is largely bounded by an extrusion of the cytoplasmic (plasma) membrane, and contains a regular longitudinal array of microtubules, anchored to a basal body.

Genes annotated directly (18):
- arl13b (ARF like GTPase 13B): located in, IDA PMID:19008302; IDA PMID:19906870; ISS; IEA
- b9d2 (B9 domain containing 2): located in, IDA PMID:21602787; IEA
- ccdc40 (coiled-coil domain 40 molecular ruler complex subunit): is active in, IBA | located in, ISS; IEA
- cfap20 (cilia and flagella associated protein 20): located in, ISS
- cfap20dc (CFAP20 domain containing): located in, IDA PMID:25139857
- daw1 (dynein assembly factor with WD repeats 1): located in, ISS
- ift70 (intraflagellar transport 70): located in, IDA PMID:17761526; IEA
- ift88 (intraflagellar transport 88 homolog): located in, IDA PMID:16216239
- invs (inversin): is active in, IBA | located in, IDA PMID:22687244; IEA | part of, IDA PMID:21602787
- kif7 (kinesin family member 7): located in, IDA PMID:24339784; IEA
- nek8 (NIMA-related kinase 8): is active in, IBA | located in, IDA PMID:22687244; IEA
- odad3 (outer dynein arm docking complex subunit 3): located in, IDA PMID:24067530; IEA
- pkd2 (polycystic kidney disease 2): located in, IDA PMID:18417723; IDA PMID:18701462; IEA
- rsph9 (radial spoke head component 9): located in, IDA PMID:27687975
- septin6 (septin 6): located in, IDA PMID:24469395
- smo (smoothened, frizzled class receptor): is active in, IMP PMID:19464178; IBA | located in, IDA PMID:27113758; ISS PMID:16136078
- ttll3 (tubulin tyrosine ligase-like family, member 3): located in, IDA PMID:21262966; ISS; IEA
- ttll6 (tubulin tyrosine ligase-like family, member 6): located in, IDA PMID:21262966

Genes annotated directly: is active in, IBA (10):
elmod3, rsph3, tub, intu, si:dkey-220f10.4, ift57, pdzd7b, prom1a, kif17, trpv4

Genes annotated directly: located in, IEA (72):
mks1 wdr90 dynlt2b cimip2b ift22 cfap251 pkd1a tulp3 b9d1 tbc1d32 tektl1 cetn4 enkur cfap263 pkd1b cimip2c ift54 ift140 eys hyls1 eml5 hydin tmem237a cfap144 abracl
rilp dnaaf1 adcy3b kif19 dnaaf11 rpgrip1 arl13a cfap221 pkd2l1 npy2r bbip1 tekt4 cetn2 ttc21a cplane2 tmem218 rpgra dync2li1 rpgrip1l dzip1 rpgrb lca5 ift74 ace2 ttc21b
tekt1 ift46 ift20 tmem237b cfap157 drc4 anks6 drc9 ropn1l si:dkey-26i13.8 dnai7 kif3a cep131 dync2i1 kif3b enkd1 adcy5 adcy3a anxa1a tekt3 cdk20 inpp5e

Genes annotated directly: located in, ISS; IEA (16):
ift172 hoatz ift122 ift56 arl3b rsph10b clxn rilpl1 cep41 cfap77 cibar1 nphp3 cfap126 pdgfra rilpl2 ubxn10

Genes annotated directly: is active in, IBA | located in, IEA (8):
cep104, dlec1, ift38, nme5, npy2rl, rp2, tmem138, unc119b

Further genes annotated to more specific terms (177):
abhd2a abhd2b adgb agbl2 ahi1 arl6 bbof1a bbs2 bbs4 bbs5 bbs9 ccdc181 ccdc39 ccdc61 ccsapa cdc14aa cdc14ab cdc14b cep126 cep162 cep164 cep19 cep20 cep78 cep89
ces3 cfap107 cfap161 cfap206 cfap210 cfap276 cfap300 cfap36 cfap410 cfap418 cfap43 cfap45 cfap53 cfap61 cfap65 cfap68 cfap91 cib2 cimap1b cngb3.2 cplane1 crocc2 cyb5d1 dnah1 dnah10
dnah12 dnah2 dnah3 dnah5 dnah5l dnah6 dnah7 dnah9 dnah9l dnai1.1 dnai2b dnai4 dnal1 dnali1 drc1 drc2 drc7 drd1a drd5a dync2h1 dzip1l efhb efhc2 entr1 gpr161a
guca1aa guca1ab.1 guca1ab.2 gucy2d impg1a impg1b ippk iqub kif6 kifap3b lrrc23 lyar magi2a magi2b mc4r micall2b mkks morn5 mosmoa mosmob ninl nme3 nme7 nphp4 ocrl
odad1 odad4 odf2a odf2b ofd1 opn1lw1 opn1lw2 opn1mw1 opn1mw2 opn1mw3 opn1mw4 opn1sw2 pcdh15a pcdh15b pdca pdcb pde6a pex6 pierce1 poc1a poc1b poc5 ptch2 ptchd3a ptchd3b
ptchd3l rho rp1l1a rp1l1b rsph1 rsph4a rttn scg5 septin15 septin2 septin7b si:dkey-224e22.2 si:dkey-233k19.3 slc24a4b snap29 spa17 spag16 spag8 spata7 ssna1 ssx2ipa stard10 stard15 tacr2 tapt1a
tapt1b tbc1d31 tmem107 tmem17 tmem216 tmem231 tmem67 tmtopsb toporsa toporsb tsga10 ttbk2a ttbk2b ttc29 ttc8 ttll1 ttll4 ttll9 vcana wdpcp wdr11 wdr19 wdr35 wtip zbbx
zgc:112294 zgc:63587

Identifier: GO:0005929
Synonyms: eukaryotic flagellum; microtubule-based flagellum
Parent terms: is a membrane-bounded organelle; is a plasma membrane bounded cell projection
Child terms with annotated genes: motile cilium (65); BBSome (5); ciliary rootlet (1); ciliary transition zone (25); ciliary basal body (65); ciliary membrane (26); ciliary plasm (85); ciliary transition fiber (2); ciliary tip (1); ciliary inversin compartment (1); ciliary base (13); non-motile cilium (55); centriolar subdistal appendage (1)
